Organism: Mus musculus
Source: RegNetwork

Targets (3):
Tfcp2l1, Esrrb, Pou5f1

Regulator: Zfp462 (zinc finger protein 462)
